microRNA set: positive regulation of white fat cell proliferation (GO:0070352)
Species: Mus musculus
Database: miEAA, GO Annotations indirect mature

microRNAs (8):
mmu-miR-124-3p, mmu-miR-17-5p, mmu-miR-185-5p, mmu-miR-1943-5p, mmu-miR-20a-5p, mmu-miR-31-5p, mmu-miR-3473a, mmu-miR-882
